GO term: negative regulation of neuron projection development
Species: Mus musculus
Database: Gene Ontology annotations
Description: Any process that decreases the rate, frequency or extent of neuron projection development. Neuron projection development is the process whose specific outcome is the progression of a neuron projection over time, from its formation to the mature structure. A neuron projection is any process extending from a neural cell, such as axons or dendrites (collectively called neurites).
Identifier: GO:0010977
Parent terms: is a regulation of neuron projection development; is a negative regulation of cell projection organization
Regulates: negatively regulates neuron projection development
Child terms with annotated genes: negative regulation of axonogenesis (59); negative regulation of dendritic spine morphogenesis (9); negative regulation of neuron projection regeneration (22); negative regulation of axon guidance (1); negative regulation of dendrite development (12)
Aspect: biological process
Evidence codes: IDA direct assay; IEA electronic annotation; IGI genetic interaction; IMP mutant phenotype; ISO sequence orthology; ISS sequence or structural similarity

Genes annotated directly (47):
- Acp4 (acid phosphatase 4): involved in, ISS; IEA; ISO
- Adam17 (a disintegrin and metallopeptidase domain 17): acts upstream of or within, IGI with Lrig2 PMID:26651291; IGI with Rgma PMID:26651291
- Adcy6 (adenylate cyclase 6): involved in, IMP (occurs in hippocampal neuron) PMID:21986494; ISO
- B2m (beta-2 microglobulin): acts upstream of or within, IGI with H2-D1 PMID:20018625
- Bag5 (BCL2-associated athanogene 5): involved in, ISS (occurs in cerebral cortex neuron); IEA; ISO
- Cbfa2t2 (CBFA2/RUNX1 translocation partner 2): involved in, ISS
- Dkk1 (dickkopf WNT signaling pathway inhibitor 1): involved in, IDA (occurs in hippocampal neuron) PMID:29643768
- Dpysl3 (dihydropyrimidinase-like 3): involved in, ISS; ISO; IEA
- Draxin (dorsal inhibitory axon guidance protein): involved in, IMP PMID:23206892
- Epha3 (Eph receptor A3): acts upstream of or within, IDA PMID:19505147
- Epha4 (Eph receptor A4): involved in, IDA (occurs in cochlear ganglion) PMID:12761826
- Fkbp4 (FK506 binding protein 4): involved in, ISS
- Flna (filamin, alpha): involved in, IGI with UniProtKB:Q14194 PMID:25358863
- Gak (cyclin G associated kinase): involved in, ISS (occurs in cerebral cortex neuron); ISO
- Gfap (glial fibrillary acidic protein): acts upstream of or within, IGI with Vim (negatively regulates neuron projection development) PMID:11487638; IMP (negatively regulates neuron projection development) PMID:11487638
- Gsk3b (glycogen synthase kinase 3 beta): acts upstream of or within, IGI with Tbx6 PMID:23015435; IGI with Dleu2 PMID:23015435; IGI with Ngf PMID:23015435; IMP PMID:23015435
- H2-D1 (histocompatibility 2, D region locus 1): acts upstream of or within, IDA PMID:20018625; IGI with B2m PMID:20018625; IMP PMID:20018625
- H2-K1 (histocompatibility 2, K1, K region): acts upstream of or within, IDA PMID:20018625; IMP PMID:20018625
- Hdac2 (histone deacetylase 2): involved in, IDA PMID:18754010; ISO
- Inpp5j (inositol polyphosphate 5-phosphatase J): acts upstream of or within, IDA PMID:16280363; IMP PMID:16280363 | involved in, ISO; IEA
- Lpar1 (lysophosphatidic acid receptor 1): involved in, IDA PMID:11040035; IMP PMID:9600933; ISO; IEA
- Lrig2 (leucine-rich repeats and immunoglobulin-like domains 2): acts upstream of or within, IGI with Adam17 PMID:26651291; IGI with Rgma PMID:26651291
- Mag (myelin-associated glycoprotein): involved in, IMP PMID:17640868; IMP PMID:27922006; ISS; ISO; 1 more
- Minar1 (membrane integral NOTCH2 associated receptor 1): involved in, ISS; ISO; IEA
- Neu4 (sialidase 4): involved in, IDA PMID:22393058
- Paqr3 (progestin and adipoQ receptor family member III): acts upstream of or within, ISO PMID:17724343
- Prag1 (PEAK1 related kinase activating pseudokinase 1): involved in, ISS; ISO; IEA
- Prkcsh (protein kinase C substrate 80K-H): acts upstream of or within, IMP PMID:22337885
- Ptpn9 (protein tyrosine phosphatase, non-receptor type 9): acts upstream of or within, ISO PMID:27655914
- Ptprs (protein tyrosine phosphatase receptor type S): involved in, IMP PMID:22406547
- Rap1gap2 (RAP1 GTPase activating protein 2): acts upstream of or within, IDA PMID:22732430; IMP PMID:22732430
- Rgma (repulsive guidance molecule family member A): acts upstream of or within, IGI with Adam17, Lrig2 PMID:26651291; IGI with Lrig2 PMID:26651291; IMP PMID:26651291 | involved in, ISO; IEA
- Rit2 (Ras-like without CAAX 2): involved in, IGI with UniProtKB:P61589 PMID:14662747
- Rtn4r (reticulon 4 receptor): involved in, IMP PMID:15504325; IMP PMID:22406547; ISO; IEA
- Rtn4rl1 (reticulon 4 receptor-like 1): involved in, IMP PMID:22406547; IEA
- Rtn4rl2 (reticulon 4 receptor-like 2): involved in, IMP PMID:22406547; ISS; ISO; IEA
- Runx1t1 (RUNX1 translocation partner 1): involved in, ISS
- Slit2 (slit guidance ligand 2): involved in, IEA
- Snapin (SNAP-associated protein): involved in, IGI with UniProtKB:Q03343 PMID:21986494
- Stmn3 (stathmin-like 3): involved in, IDA PMID:17135267
- Stx1b (syntaxin 1B): involved in, ISS (occurs in dorsal root ganglion; occurs in neuron)
- Tbx6 (T-box 6): acts upstream of or within, IGI with Dleu2 PMID:23015435; IGI with Gsk3a PMID:23015435; IGI with Ngf PMID:23015435
- Tnr (tenascin R): acts upstream of or within, IDA PMID:9405406 | involved in, IDA PMID:7527058
- Tsku (tsukushi, small leucine rich proteoglycan): involved in, IMP PMID:23206892
- Vim (vimentin): acts upstream of or within, IGI with Gfap (negatively regulates neuron projection development) PMID:11487638
- Wnt3a (WNT family member 3A): involved in, IDA PMID:21539518
- Zfp365 (zinc finger protein 365): involved in, ISS; IEA; ISO

Genes annotated directly: involved in, ISS; ISO (4):
- Gfi1 (growth factor independent 1 transcription repressor)
- Spock1 (sparc/osteonectin, cwcv and kazal-like domains proteoglycan 1)
- Dennd5a (DENN domain containing 5A)
- Cib1 (calcium and integrin binding 1)

Genes annotated directly: involved in, ISO (25):
- Sema3a (sema domain, immunoglobulin domain (Ig), short basic domain, secreted, (semaphorin) 3A)
- Lgals1 (lectin, galactose binding, soluble 1)
- Efemp1 (epidermal growth factor-containing fibulin-like extracellular matrix protein 1)
- Ntm (neurotrimin)
- Cspg4 (chondroitin sulfate proteoglycan 4)
- Rhoa (ras homolog family member A)
- Rbpj (recombination signal binding protein for immunoglobulin kappa J region)
- Ngfr (nerve growth factor receptor (TNFR superfamily, member 16))
- Ptprg (protein tyrosine phosphatase receptor type G)
- Rtn4 (reticulon 4)
- Map4k4 (mitogen-activated protein kinase kinase kinase kinase 4)
- Pmp22 (peripheral myelin protein 22)
- Hdac6 (histone deacetylase 6)
- Lrp1 (low density lipoprotein receptor-related protein 1)
- Dab2 (disabled 2, mitogen-responsive phosphoprotein)
- Inppl1 (inositol polyphosphate phosphatase-like 1)
- Katna1 (katanin p60 (ATPase-containing) subunit A1)
- Cd38 (CD38 antigen)
- Dync1i2 (dynein cytoplasmic 1 intermediate chain 2)
- Nr2f1 (nuclear receptor subfamily 2, group F, member 1)
- Il15ra (interleukin 15 receptor, alpha chain)
- Rab29 (RAB29, member RAS oncogene family)
- Bcl11a (BCL11 transcription factor A)
- Dguok (deoxyguanosine kinase)
- Tsc1 (TSC complex subunit 1)

Genes annotated directly: involved in, ISO; IEA (9):
- Hes1 (hes family bHLH transcription factor 1)
- Ptpn1 (protein tyrosine phosphatase, non-receptor type 1)
- Trpv4 (transient receptor potential cation channel, subfamily V, member 4)
- Thoc2 (THO complex 2)
- Amigo3 (adhesion molecule with Ig like domain 3)
- Pafah1b1 (platelet-activating factor acetylhydrolase, isoform 1b, subunit 1)
- Mdm2 (MDM2 proto-oncogene)
- Pten (phosphatase and tensin homolog)
- Lrrk2 (leucine-rich repeat kinase 2)

Genes annotated directly: involved in, IEA; ISO (7):
Crmp1 Itm2c Stmn2 Mylip Apoe Efnb2 Kank1

Complexes and other annotated entities (1):
- Tenascin-R complex: involved in, IDA PMID:7527058

Further genes annotated to more specific terms (73):
- Cyth2 (cytohesin 2)
- Psen1 (presenilin 1)
- Ryk (receptor-like tyrosine kinase)
- Spart (spartin)
- Cdk5 (cyclin dependent kinase 5)
- Dab1 (disabled 1)
- Thy1 (thymus cell antigen 1, theta)
- Cit (citron)
- Arhgap4 (Rho GTPase activating protein 4)
- Sema6c (sema domain, transmembrane domain (TM), and cytoplasmic domain, (semaphorin) 6C)
- Fgf13 (fibroblast growth factor 13)
- Trim46 (tripartite motif-containing 46)
- Sema6d (sema domain, transmembrane domain (TM), and cytoplasmic domain, (semaphorin) 6D)
- Ptk2 (PTK2 protein tyrosine kinase 2)
- Trpv1 (transient receptor potential cation channel, subfamily V, member 1)
- Ephb2 (Eph receptor B2)
- Nlgn1 (neuroligin 1)
- Rufy3 (RUN and FYVE domain containing 3)
- Ngef (neuronal guanine nucleotide exchange factor)
- Mbp (myelin basic protein)
- Ccr5 (C-C motif chemokine receptor 5)
- Sez6 (seizure related gene 6)
- Gdi1 (GDP dissociation inhibitor 1)
- Fignl2 (fidgetin-like 2)
- Nrp1 (neuropilin 1)
- Carm1 (coactivator-associated arginine methyltransferase 1)
- Ulk1 (unc-51 like kinase 1)
- Fstl4 (follistatin-like 4)
- Efnb3 (ephrin B3)
- Neo1 (neogenin)
- Slit1 (slit guidance ligand 1)
- Cers2 (ceramide synthase 2)
- Epha7 (Eph receptor A7)
- Ptprz1 (protein tyrosine phosphatase receptor type Z, polypeptide 1)
- Sema5a (sema domain, seven thrombospondin repeats (type 1 and type 1-like), transmembrane domain (TM) and short cytoplasmic domain, (semaphorin) 5A)
- Mt3 (metallothionein 3)
- Inpp5f (inositol polyphosphate-5-phosphatase F)
- Plxna3 (plexin A3)
- Actr3 (ARP3 actin-related protein 3)
- Efna1 (ephrin A1)
- Kremen1 (kringle containing transmembrane protein 1)
- Sema4f (sema domain, immunoglobulin domain (Ig), TM domain, and short cytoplasmic domain)
- Zfp296 (zinc finger protein 296)
- Rtca (RNA 3'-terminal phosphate cyclase)
- Ube3a (ubiquitin protein ligase E3A)
- Grm5 (glutamate receptor, metabotropic 5)
- Arf6 (ARF GTPase 6)
- Ulk2 (unc-51 like kinase 2)
- Lrp4 (low density lipoprotein receptor-related protein 4)
- Rnf6 (ring finger protein (C3H2C3 type) 6)
- Sema3g (sema domain, immunoglobulin domain (Ig), short basic domain, secreted, (semaphorin) 3G)
- Sema3f (sema domain, immunoglobulin domain (Ig), short basic domain, secreted, (semaphorin) 3F)
- D130043K22Rik (RIKEN cDNA D130043K22 gene)
- Gsk3a (glycogen synthase kinase 3 alpha)
- Wnt3 (WNT family member 3)
- Wnt5a (WNT family member 5A)
- Map2 (microtubule-associated protein 2)
- Diaph1 (diaphanous related formin 1)
- Cdh1 (cadherin 1)
- Xylt1 (xylosyltransferase 1)
- Ntn1 (netrin 1)
- Diaph2 (diaphanous related formin 2)
- Cdkl3 (cyclin dependent kinase like 3)
- Mgarp (mitochondria localized glutamic acid rich protein)
- Dtnbp1 (dystrobrevin binding protein 1)
- Fat3 (FAT atypical cadherin 3)
- Syngap1 (synaptic Ras GTPase activating protein 1 homolog (rat))
- Nlgn3 (neuroligin 3)
- Trak2 (trafficking protein, kinesin binding 2)
- Tsc2 (TSC complex subunit 2)
- Dip2b (disco interacting protein 2 homolog B)
- Ifrd1 (interferon-related developmental regulator 1)
- Dnm3 (dynamin 3)
